GO term: polyamine metabolic process
Species: Candida dubliniensis CD36
Database: Gene Ontology annotations
Description: The chemical reactions and pathways involving polyamines, any organic compound containing two or more amino groups.
Identifier: GO:0006595
Synonyms: polyamine metabolism
Parent terms: is a biogenic amine metabolic process
Child terms with annotated genes: polyamine biosynthetic process (1)
Aspect: biological process
Evidence codes: IEA electronic annotation

Genes annotated directly (1):
- SPE3 (spermidine synthase): acts upstream of or within, IEA

Further genes annotated to more specific terms (1):
- SPE1 (ornithine decarboxylase)
